Organism: Sus scrofa
Source: Gene Ontology annotations
Aspect: biological process
Evidence codes: IEA electronic annotation

Genes annotated directly (3):
- VCP (valosin containing protein): involved in, IEA
- GRK2 (G protein-coupled receptor kinase 2): involved in, IEA
- GAS6 (growth arrest specific 6): involved in, IEA

Further genes annotated to more specific terms (1):
- PCBP1 (poly(rC) binding protein 1)

GO term: viral genome replication
Any process involved directly in viral genome replication, including viral nucleotide metabolism.
Identifier: GO:0019079
Parent terms: is a viral process; part of viral life cycle
Child terms with annotated genes: viral RNA genome replication (1)
